Organism: Homo sapiens
Source: Harmonizome dataset TISSUES Text-mining Tissue Protein Expression Evidence Scores
Set type: tissue
Association: protein-tissue associations from automated text-mining of biomedical literature
Measurement: association by text-mining

Genes (2770):
NANOG, CDX2, POU5F1, OTX2, FOXH1, CHRD, SOX17, MNX1, POU5F1B, BMP4, ADO, TBX6, CDH1, LRRCC1, ZFY, FGF4, ZFX, SMAD2, MIXL1, RRP7A, TM2D3, TSPO, NOG, ZAR1, ALB,
EOMES, EVL, TGFB1, NCLN, HNF4A, RBM19, GBX1, HOXB9, SIX3, H3-3B, H3-3A, RPL7L1, SOX2, NOTCH1, ACVR1B, FBLL1, ADAR, NLRP5, RPS6KA4, FGF1, H3-7, DNMT3A, GATA4, HSPA1B, SPPL2B,
CGN, OTX1, FOXA2, GDF1, HOXD1, WDR74, GPI, IGF2R, DYRK1A, RPL15, CEP83, GATA6, DKK1, ACTB, FBXO43, JUP, SHH, HOOK1, ACTG1, MEX3B, FN1, FAM53B, KLF4, SLC2A3, QRSL1,
PABPN1L, FGF8, NUCLEOLIN, DDX4, OSR1, ZFP36, TRIM28, MECOM, NODAL, HOXA3, DCP1A, CRB3, KLF10, FOXN3, TRIM49, OOEP, SRY, ATG4A, CBX3, WNT1, SOX3, IGF1, TUBG2, PARD6B, GMNN,
ABL2, ACVR1C, DNTT, GJA1, IFT25, AURKC, BMP2, ALX1, FGF3, HSPA1A, PITX2, DNMT1, SPPL3, UQCR10, BCL2L10, SLC9A4, CDCA8, VNN3P, WNT11, VAX2, SNRPN, CER1, AMELY, TBX2, MBD3L2,
POLG2, AMELX, HESX1, HSPE1, TUBA1A, NOC3L, ATP1B3, FRZB, AGO2, FOLH1, GATA5, CARM1, HOXB7, HSD11B2, GNRH1, H2AB1, H2AB2, LEFTY2, SRP14, WNT3A, NUP50P1, TUBG1, LRP5, FGF2, HDAC1,
HOXC9, FUT4, CBX6, OVGP1, NAT14, NUP50, PKDCC, TDRD5, PHF3, TEAD4, CDC14B, FOXN2, FOXD3, FGFR2, XAB2, SURF6, PGF, MEX3D, CCDC88C, COXFA4, NEFM, HSPA4, NPM1, SPSB4, COX7B,
TK2, PBXIP1, WNT6, ZFP42, APRT, MAST4, MEX3C, CDH2, ASH1L, CSH2, AGPAT4, AEBP2, IFI30, FZD1, KIF11, CSH1, VBP1, GABRB3, GDF3, LEFTY1, MCM10, SRSF3, RORB, TINAGL1, TAF6,
SMARCD1, PADI6, HOXD4, DNMT3B, ALPP, INCENP, INTS1, TJP1, DUSP4, BAX, COLEC12, CRIPTO, TFAP2C, DNAH8, JMY, CLNK, SLC6A9, FRY, IFT172, PAX6, H2AC20, MTF2, H2AC18, H2AC19, H2AC14,
H2AC7, H2AC12, H2AJ, POLRMT, CCNB1, MACROH2A2, ALPG, PAFAH1B3, ALPL, IGF2, H2AC17, DDX19B, H2AZ2, H2AC11, APEX1, SLC2A1, MAT2B, H2AC8, H2AC4, PRMT2, FST, CASP3, RUBCN, MYOD1, NPB,
LEF1, WTAP, ZIC3, ANLN, CDC27, VEZT, UHRF2, AXIN1, MACROH2A1, FKBP1B, HLA-G, ECM2, SEPTIN12, DVL3, ANAPC11, NLRP9, KIF23, PARD6A, SHROOM2, NEK2, KDM6A, HSPB1, RRN3, POU2F3, FKBP1C,
CDC42, KDM6B, TRO, GLB1, COG8, HERPUD1, CTNNB1, COX6C, C8G, MYRF, PCSK6, THAP11, DICER1, KAT2A, ANKRD6, INS, PRPS1L1, CDT1, DZIP1, TRIM33, CSRP1, RASGRF1, GJB3, PTGES2, ISL1,
CASP8AP2, NPDC1, MAB21L1, GAPDH, LHX1, BCL2L1, PPIA, DCP2, SMAD5, BMP15, ROCK1P1, BTF3, CDK5RAP3, PCCB, CDC42SE1, ISM1, SUV39H2, MOGAT1, SSX2IP, MARK2, SALL4, DACT2, IGF1R, GCM1, DPPA5,
TAB1, METRN, F2R, STAU2, NPM2, TJP2, ECM1, AZIN1, FOXM1, ETS1, HERC5, H3C6, TBX5, PAX2, TLE2, DMD, RPS27A, AQP3, EHMT2, UNC45B, CBARP, SKI, TUBA4A, DDX3X, H1-8,
PIWIL1, H3C3, H3C10, CCNF, H4C3, H4C2, H4C1, H4C6, H4C5, H4C4, H4C12, H4C11, H4C9, H4C8, H4C15, DVL2, H4C14, ZP2, H4C13, H4C16, CCNB2, H3C1, TSR1, EDF1, ZP1,
ROCK1, DPPA4, UNCX, SMR3B, PDCD2, WNT3, ACHE, PKD1P6, UBB, DPPA2, EZR, NCSTN, PSMB8, BTG4, TOP1, SUZ12, SELENOK, GPANK1, PRP4K, MAP2K5, CAPN8, COL7A1, BHMT, SNAI2, BUB1,
TLK1, FOXB1, BOC, H1-4, FGFR4, NOVA1, KDM3A, FGFR3, PMP22, TMEM67, RPL4, APLN, NEO1, HHAT, STK4, FOXP2, CTNND1, IQGAP2, GBX2, ASCL2, ENO3, SNW1, CDC14A, NKD1, ITPR3,
NKD2, CDK1, MAP4K5, RNASEH1, TFAM, LEP, PRKD3, SOD2, HLA-C, ZP4, OCLN, CCNA1, HOXD8, PLK4, MAT1A, TP53, ATG4B, PTAFR, HOXA1, TBP, RNF2, LGALS1, DDX24, GDF9, PAK1,
DHCR7, NANOS1, KIF20A, MTHFD1, CKS2, KCNK3, RORA, CPEB1, APOC2, DMRTA1, HNRNPK, ERVFRD-1, AJAP1, NRF1, PDGFRA, RHOBTB2, ST3GAL5, H2AZ1, NLRP7, ITPR1, MMP9, BMP3, YBX2, DACT1, KIF4A,
STAT3, TMPRSS13, MMP2, SOX1, TBX15, POLG, BNIP2, ASAP1, PAX8, CR1, CHRDL1, WDR1, IDS, ERVW-1, VAX1, PIKFYVE, VCL, SLC25A6, FRAT1, RACGAP1, DBX1, FOXE3, ELF5, TEAD1, TCL1A,
ID2, WNT8A, TEN1, ACAA2, SLC4A8, PARD3, TBX3, PFKP, WNT9A, FBN1, CFTR, SIX2, GLYAT, TUBA1C, EN2, BMP1, BIRC5, PCSK7, TUBB2A, ERCC3, SSPN, ITGA8, LHX5, TOMM20, SLC6A20,
IFNGR2, CENPC, FLT1, ZNF35, HMGN2, SFRP2, EZH2, HLA-E, TF, PKD1, NDUFA13, POMP, HOXB4, CREB3L1, PLCZ1, LDLRAD4, INSM1, FOXRED1, HSD3B1, BCL2L2, AP1M2, ESRRB, MELK, ITGA3, ETS2,
BMP10, EXT1, WEE1, PFKL, UQCRFS1, ITGB5, ABCG4, GPC4, CTBS, TAF1L, HAND1, LGALS13, PSG9, LIFR, KRT18, HLA-A, KRT7, TFAP2A, INSL4, PLAC1, ESX1, ERV3-1, TIMP1, IGFBP1, TNF,
EED, LNPEP, HSD17B1, PIGF, ABCG2, PLAU, EGFR, PAPPA2, DLX4, DSP, HTRA4, TIMP2, CGA, ANXA5, HLA-B, SLC1A5, HBEGF, GH2, HIF1A, GATA2, CYP19A1, PRL, CDKN1C, IL1B, CGB3,
CD9, STARD7, FASLG, TFPI2, BYSL, CSF1R, MFSD2A, SLC38A2, DNMT3L, CGB8, GJB5, HMX2, STS, AFP, STOX1, FGF5, PRDM14, GH1, FCGRT, PAEP, FBXW8, PCDH12, SOX15, PPARG, TROAP,
ERBB4, CGB5, CGB7, HTRA1, CCN3, UNK, PCNA, CCL14, PRSS8, SLC38A1, LAMA1, PAPPA, SPINT1, ADAM12, OTP, NID1, LEPR, B2M, INHA, PRDM1, VEGFA, TIMP3, MUC1, TGFB2, CSF2,
RXRA, FGFR1, TEAD3, HSD17B1P1, HLA-F, HCG4P11, CDH11, CDX4, CUL7, PGR, ITGB1, DAB2, DLX3, PLG, OCM2, LAMC1, OCM, PROK1, CIITA, SP1, LVRN, TAP1, BMP8B, HPGD, FAM3B,
ESR1, ACTC1, SLC46A1, CITED2, GJA5, LRRN1, EMILIN1, PSG5, CRH, PLIN2, MMP26, LHCGR, MYF5, AKT1, TFRC, KDR, SLC16A2, HSD17B6, TGFB3, PSG3, IFNA1, ENDOU, ENPEP, PHLDA2, MMP14,
INHBA, PSMD8, SLC22A9, PGK1, MMP15, SLC22A11, GNRH2, CNN3, H2BC26, H2BC18, H2BC9, H2BC5, IL1A, POFUT2, H2BC1, MUC15, LRP2, KLRD1, CBX5, CREB1, FURIN, KLF5, H2BC7, H2BC4, KRT8,
TGIF1, ADAMTS12, JUN, HSD11B1, NOS3, HOXA10, CTSL, TET1, NCAM1, MMP3, SLC7A1, GCH1, DUSP9, GATA3, RYBP, ZNHIT2, FDX1, CASP14, BPTF, HPSE, MTA3, ISM2, PSG8, DPPA3, TMED2,
SERPINE1, CASP8, TFEB, PTHLH, CTSC, IL6, SLAIN1, AMOT, TCF4, SMAD4, SFMBT2, SLC13A4, SLC16A3, SLC23A2, ANXA2, IL11, FMN1, RLIM, MRPS7, MIB1, ZSCAN4, OXTR, ADIPOR2, ABCB1, NOTCH2NLA,
PTGES, ITGA5, CDC42EP2, NOTCH2, SLC7A5, SMARCA4, SETDB1, KLF2, PROKR1, CSF1, AGTR2, TFCP2L1, MTOR, AREG, IRF1, NR5A1, KLRC1, CHD3, HOXB1, KISS1R, LILRB1, SIN3A, CTSS, STAR, IGFBP3,
SLCO2B1, SLC2A9, CDC123, GNRHR, CD46, UTF1, ATP1A4, CEACAM1, TAF7, ISCU, DLL1, ITGA1, COL21A1, DPP4, ADIPOR1, ITGA6, TET2, HDAC9, IDO1, BOK, PRTG, LDHA, PRR15, SLC52A1, HOXB6,
GJB2, SEBOX, DTX4, APOH, THBD, ADM, PEG3, SULT1E1, PLET1, CTCF, MAGEB16, NR0B1, FTH1, SDC2, RPL29, PPP1R13B, ID1, KIF16B, SCARB1, PRICKLE1, DLK1, CHD1, BCL2, PSG1, TERT,
SOCS3, JAK2, FTL, SLC2A12, ANG, MIR210, PZP, EIF4EBP1, ARFRP1, MAPK3, DAAM1, ECEL1, NFE2L3, TTR, OR1J2, PCDH8, MGAT4A, MAS1, RSL1D1, CNOT1, UNC5B, SETD1B, GATAD1, RXFP1, CPM,
FOLR3, HMOX1, L1TD1, PTGES3, MYOF, LGALS3, DENND2B, LAMB2, ANGPT2, DIDO1, TEAD2, ROCK2, HGFAC, PRKAA1, LAMB1, CYP1A1, FOLR1, CXADR, MMP1, CHRFAM7A, FZD7, HDAC2, DTX1, ARSH, RPS6,
RIPOR2, MCM7, SPP1, AANAT, MKI67, PEG10, TPBG, ZNF84, SLC2A8, CLIC3, SLC2A6, AHNAK, ANGPT1, CSHL1, TLR2, MET, LYPD1, CCN1, MAP2K2, KHDC3L, FOS, RTCB, GRB10, TCF7L1, ABCC2,
OSBPL5, NR3C1, AMOTL2, LGALS7, DHRS3, CUBN, CNOT3, CALCRL, SLC29A2, ATP1A1, IQGAP1, MIR93, PTGS2, LAIR2, CYP26A1, PKD2, SULT2A1, ADD3, MCAM, FOXK2, PALLD, CUL4B, CDH5, ITGAV, SLC29A1,
ZP3, KIF7, RANGAP1, PDGFB, NOBOX, NES, GNLY, RLN2, CXCL14, DSCR4, CNBP, MSX1, PCSK5, KISS1, ASXL1, UBP1, FNIP2, HLX, ADAM19, CHURC1, FGF10, CRHR2, HHEX, LGALS4, GCOM1,
INSR, CTNNA3, CTBP1, PFDN1, MAP2K1, ACVR1, SLC7A2, CD36, AGTR1, FOXO6, SMAD3, GINS4, BMPR1A, MSC, UNC5A, ENOX1, DAZL, EGOT, ATP7A, IRF6, UCN, ATP2B1, GATM, CBX1, B3GAT1,
LHX3, FLT4, TXN, AKAP12, FOXK1, MARK3, CD44, MDM2, KDM5B, MYC, FCGR1A, EFNA1, ANGPTL4, NCOA6, MAFG, IL11RA, SLC3A2, EBF4, KDM1B, IGF2BP3, PPM1A, CD59, ERAP1, LLGL1, PROM1,
TCF12, TIMP4, VEGFC, CCR1, LDLR, TFPI, AQP9, ERBB2, MAPKAPK2, SCPEP1, PORCN, DYSF, KCNE5, MMP28, SLC6A6, TCEA1, SIGLEC6, PPME1, SERPINH1, MAPK14, TLE3, CRHR1, F3, GJC1, CENPV,
DAG1, SLC25A5, ITGB8, RB1, JAG1, IFITM3, CFC1, NCOA3, SLC2A5, EPHA1, KLF8, MMP25, RAG2, FZD5, BEST2, COPS3, SLC19A1, CYP27B1, TCL1B, GJD4, DSC3, PAK4, VPS52, UNC79, FAM184B,
CTSZ, ACSL6, PARG, FGF7, DSC2, IK, ASTL, ECSIT, CRIP2, SCGB1A1, BECN1, SLC5A1, OVOL2, CXCL16, NPAT, ICAM1, CD55, AKR1C3, FAAH, GPC3, CRIM1, MBD3, MME, AHR, RFPL1,
TNFRSF1A, RXFP2, SPRY1, LGALS14, ACVR2A, SCARB2, IGFBP2, G6PD, CTNNA1, HS3ST5, FNIP1, CEBPB, KDM7A, PINX1, SRC, E2F7, VWC2, RRM2, PRF1, PSG11, ST3GAL2, TRERF1, ZEB2, NUP133, NR2F6,
PREP, CALM3, MRC1, SLC1A4, ACP3, IRF9, WNT7A, DNASE1, RASA1, EPHB3, LILRB2, NNAT, HECTD1, RAB15, RAPGEF3, HOXA9, YWHAE, PDLIM5, LILRP1, DES, MT-ATP8, ITGB3, EREG, SMARCA5, SLC30A1,
NHERF1, CDX1, EDN1, RALB, HERC1, SLC6A4, KCMF1, OPHN1, ZNF597, TTPA, PSTPIP2, ATP11A, SLC7A3, STAU1, CBR1, KMT2B, WDR20, CNR1, MAGT1, PCDH11Y, IL2, UBA2, ERP44, C19orf33, CRLF1,
MIF, NKX3-2, CASP9, COMMD1, BMP7, SYDE1, PCDH11X, TLR4, MAP3K4, RALGDS, CAD, ITGA7, E2F8, CTBP2, NDN, MDK, CTSB, KIR3DL2, SP3, EPAS1, MAP1LC3B, SERPINA6, MSN, INHBB, MTSS1,
IL10, FGF9, ADM2, NDRG1, S100G, SLC52A2, ASCL3, DHX16, AGMAT, DCN, LGALS8, LPAR1, EEF1A1P6, STK24, BAK1, SLC2A4, GKN1, SLC40A1, MSL2, BTC, HAND2, PAGE4, BICD1, SDC1, SWAP70,
NFIA, MAPK9, CXCL12, RSAD2, CASP4, SH3BP5, DMAP1, AQP8, SLC38A6, HAT1, GFPT1, M6PR, PRMT5, REN, BEX2, MED13, VWF, POR, POU2F1, CALM2, SLC27A1, CALM1, KRT17, FOSL1, STAT1,
SLCO4A1, PTGER2, FLOT1, BMPER, RNF187, SF1, ISG15, PSG7, HES3, PPP1R13L, FRS2, SLC38A4, ATP5F1A, B3GALT5, GDF11, RXRB, VANGL2, INSL3, FOLR2, NCR3, CNTN5, SLC30A5, LDHB, VASH2, SEC22A,
GDF15, RALY, CXCR4, OLFM1, LAMA2, MSX2, PTGS1, MGAT4B, GYPC, IFNG, ZCCHC13, POMC, PCSK4, PIBF1, ME3, SLC30A4, AAMP, GFAP, UBE3A, EEF1A1, SLC29A3, GRB2, GALNT2, EFNB2, IRF2,
CUL4A, CUZD1, DNAJC27, CDC42SE2, ADA2, ICAM2, CDK2, CD200, NDST2, LRRC15, NR6A1, CD4, INSL6, TUBB4B, DLL3, PTGFR, EPOR, PSG4, CCNE1, HGF, BEX1, MYOCD, ABCC1, PTGER4, HMX3,
HSD17B2, GLIS2, CX3CL1, RBBP4, AKR1B1, UCN3, SFRP4, SLC2A2, PUM3, CHFR, RHOB, FOSL2, DYNC1LI1, DDX42, C3, UCN2, DEPTOR, NR1H2, HAS2, OLR1, CREM, TBX4, MAFF, MMP21, DLL4,
SLC19A3, CREBBP, RDH13, SUDS3, TLN1, CD68, NT5E, NR5A2, SLC51A, MAPK1, SPIN1, DCTD, REL, PCTP, GSK3B, KLC2, NFE2, SLPI, MMP10, BSG, CAV1, KITLG, ZIC2, TRPV6, PTH,
HOXA11, TRIM40, PAGE1, REV3L, SELL, VHL, RPN1, SLC6A2, TBCE, SUV39H1, DBT, ENG, VDR, NAP1L4, POLR1D, IMMP1L, CYP11A1, ABCB5, FIGLA, PROCR, BAHCC1, PTCH1, HPRT1, LIPG, KCNJ15,
SMAD6, ISG20, HMGB3, IL1R2, HNF1B, FSTL3, PTTG1, RARG, KCNK10, TRIM61, NHLH1, TPT1, PAPOLA, SERPINA3, STAG3, ZFP36L1, ITGB6, CUL1, IPMK, SLC7A8, RDX, NFIB, KNDC1, JAG2, KCNQ1,
CD82, MAOA, PKIB, ONECUT3, LHX6, NCR2, EFNA4, SULT2B1, LPL, PAX3, RASGEF1B, CRHBP, ITGA11, PAK6, VCAM1, HBA1, AMHR2, H1-2, PPARA, NR2C2, HSP90AB1, PXDN, ABCB4, TNFAIP6, FOXP3,
PPARD, GREM1, PLAT, TRIML1, HBA2, PGRMC1, EIF1AX, TOX4, PIGB, FOXG1, SLC16A8, TLR3, OSM, LPAR3, ELAPOR2, FGF17, UBE2A, PROKR2, FBXW2, POU3F1, GRN, TIE1, SDHA, VSX1, RAMP1,
WLS, SULT1C2, NUDCD2, ACE2, VIM, MESD, ARF6, CSN1S1, MEOX2, SLC11A2, HK1, DENR, DKKL1, FABP4, COL18A1, WNT5A, NANOS2, RNASEH2A, TLR6, SPON2, MON1B, MMP23B, SERPINB2, AMFR, MKRN3,
CRB2, SMAD9, KDM1A, ZIC1, RBMS1, AKR1C1, CST3, DOCK1, ZNF85, NFIX, FOXL1, CCNH, ACVR2B, AGT, JUNB, MYL7, SCYL1, HRAS, KIR2DL1, HES4, ARGFX, EIF1AY, FHL1, MXD1, THRB,
TGFBR1, FKBP4, CSF3R, SMR3A, PCGF2, SGPL1, CCND3, HSPA8, MTBP, PRLR, HAS1, SALL1, PSG6, ATP6V0B, STOX2, ERBB3, TMEM11, FGL2, CCR5, SRSF5, FZD10, RNF130, KLRK1, SFRP5, PDGFRB,
TGIF2, FZD8, RPS4X, ARHGEF19, CCL26, TXNRD2, KLF6, TCEAL4, LOC102724852, POU3F2, ESR2, LHX2, TSPY3, TSPY10, CTSD, TFAP4, TBX20, GTF2B, USP7, TEX11, SPATA7, G2E3, BIK, NARS2, TTLL5,
VASH1, BRMS1, THRSP, ETV4, HSF1, CYP51A1, SLC26A4, AHCTF1, PEBP1, PLS3, EBAG9, SELE, PFKFB3, BRMS1L, HSD3B2, ESAM, KDM8, ARPC4, MMP12, ATF1, WDR82, MTR, IGSF5, PCLAF, CITED1,
GCAT, PDZK1, ZCCHC24, AKAP17A, HOXC6, RFTN2, RARA, RHD, SLC5A6, ADCY2, VIT, RBPJL, TRIM37, LAMA5, CYP2B6, PRDX2, CD34, CYTH1, LALBA, C1R, ST6GALNAC2, CCNE2, AURKB, MTA2, PEX19,
PCID2, MRPS2, SIX4, ARNT, CDC45, COX10, ABR, GPX3, NCR1, TAGLN2, TNFSF10, TSSC4, OSBPL6, LPIN3, HPS1, CXCL8, ADAMTS1, OPN3, BEST1, WNT2, DEFB107B, NHERF4, IL15, YY1, BCL9L,
NOMO1, P2RY6, JUND, SUPV3L1, BAIAP2, IHH, PEX1, KPNB1, CXCL6, CDK19, LYVE1, MDFIC, YY2, SIX1, FOXO4, GSC, H2AX, MAP3K10, SLC27A4, CALCA, PLEKHH1, POLB, SCAMP4, MYL2, P4HB,
GPX1, YAF2, SIAH2, CGB1, PRRG2, XIAP, FLNB, TERF1, CCL24, U2AF1, HEPH, DLX5, MGAT5, ZNF277, SYNE2, PLK1, MECP2, CLDN4, IGF2BP1, SGPP1, PFKM, HINFP, ZNF217, GHR, RHCE,
TBC1D10A, RBM14, SNTG1, PSMC3, PRAMEF10, SLC19A2, TTC34, DIO1, EGFL7, E2F6, POMT2, RHAG, DRAM1, ITGB7, FOXF2, CCR4, PCDH18, AHCY, CAMSAP2, CCL16, FOXI1, ANKRD37, SENP1, BHLHA15, CCL2,
MAPKAPK5, CHCHD2, NKX2-1, DUSP23, MSL3, BCL2L13, FERMT2, F8, KHDRBS1, MTNR1A, TLE6, THRA, CD160, CCN2, H2AC16, ACOD1, NASP, LIMK1, PARP1, PBX1, DIO3, SMAD7, TRIM60, RBM3, LOXL2,
TENM1, LCN8, DECR1, PHF7, S1PR1, LTF, HSP90B1, NANOS3, CAPN6, KLC3, BCL9, SERPINB1, TRIM4, FOXO3, SETD2, INPP5B, ATRX, RHOU, MMP11, EIF2S3, SPAG17, NFKB1, STAT5A, SLURP1, NF1,
CDKN2A, CEBPE, DUSP5, ODC1, RMDN3, ADA, LY6G6C, SPATC1, FGF11, GSN, KLK1, CD209, HLA-DRB1, HIVEP1, TADA1, ITGA2, ZNF830, IFNAR1, UBTF, DYNC1I2, PSMA1, MPG, ALAS2, ELAPOR1, MYF6,
CAT, MPEG1, HFE, ALCAM, ACSL5, FTHL17, ACSM3, CHKB, CCNA2, AKT2, PTPRC, CSN2, UHRF1, CDC20, MOSPD2, EBI3, SIAE, FGR, ARID4B, POMT1, UBC, HSPD1, STRN3, SLC28A2, LAPTM4A,
STK40, TYRO3, TMSB10, FSHR, BEND3, USP1, KDM5D, WNT8B, PRDX5, DNM2, WASH7P, EPHB4, MPL, NKIRAS1, MMP24, ALKBH1, FANK1, SMARCA2, WASHC1, RFC2, HSF2, A1CF, CDKN1A, MYL6, IPO13,
TEF, NCF2, CD79A, FOXR1, THY1, DHFR, WASH6P, VAV1, NEDD8, STRBP, HSPA5, PKIA, PHYH, BSPRY, ZNF699, PSG2, CRCP, RIPPLY3, PFKFB2, RBM24, SDC4, PRSS12, CP, CYP24A1, NSG2,
FGF22, RPSA, RAG1, SETD1A, ANPEP, SH3GL1, SLC23A1, FLOT2, PKD1L1, TRIM47, SLC2A14, FUT1, YWHAZ, ZFYVE1, MRAS, NDST1, RECQL5, NEUROD2, HYAL2, KLF7, NR2F2, AKT3, SMO, TSLP, PRNP,
CORIN, RSU1, MCF2, ITGA4, CALR, GADD45B, FBLN5, RALA, GSX1, IGFBP7, PDCD2L, VGLL1, NCOA1, H1-5, AK6, SBDS, AMH, SLC39A8, SLC25A1, PLXNB1, FABP3, EPHA4, MIR17, SLCO1B1, DMRTA2,
TAF10, ASB2, CXCL10, IGFBP5, WDFY1, DSG1, ATG9B, HIRA, TAPBP, EDNRA, TOB1, CD274, INA, SEM1, WWTR1, HEY1, NFIC, IFNGR1, ZKSCAN7, SCARA5, FEZF1, FGF14, VGLL4, CCR3, UPF1,
G6PC1, PLAUR, IMMT, GUSB, TJP3, IL3, PITPNB, DMRT1, CXCR1, DIAPH2, IGSF3, SIRT1, ADORA2B, EVX2, PBX4, MEF2A, LDHC, DDX3Y, ICAM5, POU1F1, SHC4, CEBPZ, CCND1, LGMN, PFN1,
RIPK4, DDC, AR, AGPAT2, CRYBA4, KCNK2, OSTM1, GPX4, SPAG6, AFG2A, ILF3, IFNA21, MECR, WDR48, NAT10, ESRRA, FGF13, KLRC2, ZBTB4, RBM4, PINK1, SPTLC3, LUZP6, VIP, LAP3,
RBMS2, ASPH, KLF17, SOX6, PRKCD, TBR1, ROBO4, RAB8A, SOX10, PLA2G1B, LBX2, PSPC1, ALDH1A2, SLC16A1, OXR1, WEE2, SBK1, IFNA17, MIR146A, GP1BA, MMP7, MARS1, RAC3, SOS1, ZNF503,
SFRP1, GNAI2, DSPP, MIRLET7A3, KRT83, F5, EEF1D, ARHGEF11, GALNT1, H1-0, DDX20, NCF4, TRAC, ZHX2, LZTS2, PRDX6, RGS19, KRT1, SMARCC1, BARHL2, BLVRA, ALDH1A3, PTN, AKTIP, PRDX1,
OTOP1, NMI, MMP16, FUT2, FCGR3A, SEPTIN5, TNFRSF9, SLC38A5, CIRBP, SLC5A5, ADAM8, HECW1, MSTN, PIK3C3, RLN1, FZD9, EIF4A3, MAPKAP1, MAX, CPEB3, GSC2, FEZF2, RD3, PATZ1, KIF1A,
PXK, STK3, HIPK1, EVX1, ADAMTS14, DNAJB6, RFX3, ETF1, H1-3, SMURF1, DDAH2, ZNF185, PGM3, IL2RB, HNRNPDL, ARHGEF1, C1S, KCTD15, LST1, H1-1, ESPL1, EXOSC10, PUM1, SLC24A1, NKX1-1,
OR6B2, LMO1, CTNND2, MTHFR, LIN7C, TPK1, HNRNPC, PALS1, LSM4, STK26, NXN, GPT2, PFDN4, SEMA6D, BCL2L11, PCSK2, PUM2, UNC5D, FRAT2, HES2, ENTPD5, SPRY4, YBX1, CTDSP2, NGDN,
MSI2, CSF2RB, SUFU, FCGR2C, GTF3A, VPS72, PARP2, SEL1L3, NBL1, MFGE8, CXXC1, STK38, NRG4, WNT2B, NHERF2, SSR2, SLC39A4, CELF1, ARID3A, PYDC1, SULF1, HHIP, NLRP4, MFN1, PRKN,
TLR1, PFKFB4, SATB2, CHEK1, APH1A, KMO, MAF, IL16, PI3, CREB3L2, SRRM2, WNT9B, GPX2, FOXC1, SPTLC1, MYH2, COA8, PLCG1, ERP29, GRHL3, NTF4, SLC10A6, FZD2, OLIG3, KREMEN1,
SUMO1, DEK, ZEB1, PTCH2, KRT4, GBP2, ARID1A, ITGB4, RFX5, THBS4, FRS3, FOXJ2, CYBB, STPG1, DDAH1, SLC7A11, ZFTRAF1, SPTLC2, GAS7, SATB1, COIL, SEC61A1, ARTN, GTF2IRD1, DNAJC15,
CLDN7, MESP1, SLC28A1, SLC1A1, XYLT2, H1-10, KRT16, KIR3DL3, FXR1, IGHV1-2, TBX18, PXN, EIF5, PRC1, HMGN1, PPP1R11, PLCB1, SERBP1, ARHGEF9, ZNF215, PTBP1, TAF1, EGLN3, GCNT4, HOXA4,
OOSP1, LIM2, LMNA, RPS4Y1, SLC6A14, TNC, PLAC8, ASZ1, FES, PAX1, ZXDA, PTGER1, FOXN4, DCPS, TLR10, PFKFB1, GPRC5A, ARHGAP17, SLC39A6, SHC1, ABCB6, ALPK3, STAC, AMIGO2, SLC9A8,
PTPMT1, PSMB3, ERG, DKK3, SF3B3, PRM1, SLC15A4, UBA52, IL22RA1, PSMB5, ACSL4, SLC39A3, ARL8B, NUDC, CIBAR1, DYNC1I1, CSF2RA, SCP2, STRN, PPP1R16B, PCYT1B, MYB, GPT, MYL12B, AGL,
ANAPC1, MAN1A1, RPL19, MGAM, BNIP3, GAMT, ACKR5, DYNLL1, SLC22A3, GP2, MSMP, MMP17, ATG16L1, GLO1, RPS28, KDM5A, BARD1, TNFRSF14, ADRA1B, RANBP1, GLYCAM1, PLEC, SOD3, CDH3, SLC26A2,
ARAF, CLDN14, SCNN1A, RAD50, GNB1L, SLC5A11, TNFRSF17, LATS1, NECTIN2, LGALS7B, SMARCE1, OSCP1, MEPE, TYR, B4GALT5, NAA10, DLX1, HSPBP1, PYCARD, CCL11, ADRA1A, PRPS1, PAICS, GADD45A, CDCA4,
CA14, CDH6, SLC16A7, CDK7, VLDLR, RCOR2, SLC13A1, SETD7, E2F3, LIPA, PLS1, XYLT1, GPR83, MAPK8, GCNT1, C20orf144, H3C13, H3C14, H3C15, LPIN1, TIMM8B, TGFBR2, TGFBRAP1, AMOTL1, SKIC2,
MDH2, PTPN3, RENBP, B4GALT6, WNT16, PCBP1, SHROOM4, PSMB1, F11R, HM13, SDC3, USP29, SLC7A6, UCHL3, CAMK2B, USP3, PRLH, PSMD7, GCNT2, POLI, DHRS9, CNTLN, SLC39A14, KRT84, MDH1,
RTF1, EPHA3, PELO, ERAP2, HSP90AA1, EYA2, BUB3, HRC, PAG1, NKX6-2, SLC9A2, DEFA5, SPG7, RBP2, KLF15, MCPH1, SLC44A1, DEGS2, SPZ1, NIPBL, SURF1, SNRNP27, GSPT1, TBC1D24, SCRIB,
TTN, FUT7, MTMR3, L3MBTL1, CYP17A1, EMX1, IRS1, CDK9, ACD, SLC7A7, CENPF, IRAK2, CCNG2, MID2, TBPL1, MAPK11, STX17, DGKA, COX6B1, METTL3, PIWIL2, BMP8A, RAB13, C1QA, RTKN,
CHST12, AXL, UBE2Q2, HOXD3, GAB3, PPP1R8, DDN, TLE4, YAP1, RPTOR, FOXA3, IMPDH2, METAP1, ATP6V0A2, ZFAT, NRG3, GRID2, EVC, GNRHR2, POLR3G, GRK2, PSMA2, S1PR2, SF3A1, TRIM27,
TYRP1, SRM, MARCKSL1, PAFAH1B1, GHSR, SCD5, CA12, KIFC1, HABP2, SERPINB11, TUBB, CATSPER1, LIG3, POU3F3, IFI27, USH2A, TRAF4, MFN2, LIF, RIPK2, SLC7A9, EGFLAM, AUH, PCYT1A, UPF3B,
CETN2, NOP56, BRCA1, NRG2, CRYGS, NTN1, HOXD10, RPL12, PTMS, FCGR2B, TLE5, NEUROD1, FKBP10, MT2A, SAA4, TTC3, IFNW1, PPIG, HDAC4, PDGFA, RNF31, HMMR, GJA4, MOB4, MAP3K20,
CHRDL2, PLOD2, S100A6, PAX9, PROM2, TSPAN1, SFN, FANCB, NUDT10, KMT2A, KDM4D, TACC3, SLC10A1, NOTCH4, ALAS1, RAD51, KDM3B, S100A10, KAZN, EN1, SLC43A2, ASMT, TNK1, XDH, SLC9A5,
LGALS9, SRPRA, ATF7IP, PRKCZ, BCKDHB, INSL5, BCO1, NOD1, FGFBP1, MUC4, SDF4, VDAC3, HSFY1, HSFY2, MCM2, PTPN11, ANO1, CCL23, NGF, TNP1, PLCH2, ST3GAL1, TTK, IL4, KLRB1,
DCTN1, ADRA2A, RARB, LMO2, CTR9, GPR135, VPS39, HOXC8, PDCD1, ABCE1, CYP1B1, ELAVL2, GLIS3, ATP5F1B, XAF1, LRBA, LLGL2, SKAP2, SCAI, SRSF7, MCL1, BZW1, SLC24A3, ADAMTS3, CASP5,
HSD17B12, OGA, ATF2, SULT1A3, PRICKLE2, BMPR2, ADAMTS4, RAC1, MUC16, SLC35A2, MIF4GD, RAPGEF4, PPM1K, HTRA2, ZSCAN1, CDK4, PPIB, ROBO1, STX10, RAD51D, TPM1, CADM1, ITGB2, NAP1L5, MYCN,
CAPN1, RPS18P12, TFR2, GPC1, HS3ST3B1, PMCH, HIF3A, FAT2, RELB, RPS18, LPAR6, NAA50, CXCR3, ABCG1, DFFB, HAS3, CYBA, IFI16, PPP3R1, LIN28B, EMP1, KIF17, ZBTB7B, RPL21, SPART,
IFIH1, PLIN1, TXNRD1, AFF2, ECI1, TNKS, IL6ST, NEXN, DDX47, ANXA6, AKR7A2, BMAL1, PAOX, NR1H3, SYCP2, HTN3, MYEF2, EMX2, MMP13, ALOX15, CDKN1B, ANKRD17, TGFBR3, ADAM22, STRA8,
GANC, GNPTG, ELAVL4, PARK7, UTS2, COX7A2, RIC8B, ATG9A, HSPA2, SP110, FOXF1, BDNF, PAX4, CD83, TNFSF13, PTEN, ILK, PNCK, CLDN1, PKM, XPO5, KAT5, MTNR1B, ELANE, MKLN1,
GHRHR, NOP10, DDHD2, TDG, HOXB3, B3GAT3, KLF1, ADAMTS5, CLDN6, GZMB, RETN, VEGFB, DLX6, ACR, SKP1, CDC25A, CA4, RBPJ, FGD1, CARD17P, GAS6, STXBP6, HES6, IL2RG, UGCG,
SMURF2, FOXA1, HADHB, HMGA1, IL1R1, KRT81, UNC5C, HLA-DRB4, EGR1, RPS6KB1, GADD45GIP1, C4A, NMUR2, NFYA, HLA-DRB5, MIER1, HORMAD1, USP36, MFF, LDB1, SLC17A5, BCCIP, TK1, GC, KLHL2,
ANGPTL6, PPIC, GRIP1, CLU, LDHAL6A, CREBZF, CNOT2, EPHA2, SEPSECS, IL12B, TBK1, TRIM46, EIF4G1, CASP2, SLC14A2, CD8A, IGFBP4, SLC6A19, CTCFL, MKNK1, EMP2, OSGEP, CCL4, SLC6A7, DKK2,
SLCO1B3, TNFRSF1B, MIR203A, GTF2I, SLC2A11, S100A8, BRINP3, MYH9, SAMSN1, MYH6, CXCR6, CPD, GSK3A, COL13A1, NKG7, NFATC1, PTGIR, MAP2K3, LRRTM3, IARS1

Gene list: blastomere
A cell produced during cleavage of a fertilized egg. (BRENDA Tissue and Enzyme Source Ontology, BTO_0001473)
